# interleukin-27 receptor activity

Organism: Homo sapiens
Source: Gene Ontology annotations
Aspect: molecular function
Evidence codes: IBA biological aspect of ancestor; IEA electronic annotation; IMP mutant phenotype; NAS non-traceable author statement

Combining with interleukin-27 and transmitting the signal from one side of the membrane to the other to initiate a change in cell activity.

Genes annotated directly (2):
- IL27RA (interleukin 27 receptor subunit alpha): enables, IBA; IEA
- IL6ST (interleukin 6 cytokine family signal transducer): enables, IMP (part of interleukin-27-mediated signaling pathway) PMID:14764690

Complexes and other annotated entities (1):
- Interleukin-27 receptor-ligand complex: enables, NAS PMID:35920255

Identifier: GO:0045509
Synonyms: IL-27 receptor activity; IL-27R
Parent terms: is a interleukin-17 receptor activity
